Organism: Homo sapiens
Source: Enrichr library Rummagene kinases
Set type: gene sets mined from supplementary tables of open-access papers
Resource: https://rummagene.com/

Genes (11):
BAZ1A, CFL2, EAPP, FAM177A1, NFKBIA, PPP2R3C, PRORP, PSMA6, SNX6, SPTSSA, SRP54

Set: PMC5189935-pmed.1002201.s013.xlsx-HR-HER2- Deletion-14Q13 2 ERBB2
Study: PMC5189935
